Organism: Homo sapiens
Source: ChEA3 tissue library, retina
Content: genes co-expressed with the factor in samples of this tissue

Co-expressed genes (300):
SLC30A7, CCL2, PDIA5, SLC35F5, TXNDC5, MSX2, DNAJB11, COL4A2, TMEM185B, PDIA4, SUGCT, DDOST, RP11-544M22.13, PPIC, PDIA6, RASL11B, ANKS6, COL4A1, DEPDC7, POGLUT2, TM7SF3, PHETA1, P3H1, PTK7, TMED5,
MANF, LHFPL2, PPIB, AKIRIN1, FKBP10, MAN1B1, MPZL1, DOCK7, RPN1, SHB, BAK1, ANO7, STT3B, ABL1, TLCD3A, SLC35B3, LOXL4, CXCL6, STIMATE, PHLDB3, TMEM123, EFNA4, DUSP7, PRAG1, DAP,
STAMBP, SUMF2, KCTD11, CDKN2B, SPTLC1, PHTF2, COL5A1, OTUB2, FNDC3B, PRRC1, TXLNA, FKBP11, VAV2, ANTXR1, FUCA1, HYAL3, PLAA, SSR1, BMP6, RNF217, GBA1, KDELR2, SPSB1, IDUA, SLC50A1,
AGRN, MCCC2, DPAGT1, FAT1, TOR1B, AC009517.2, C6orf89, NT5DC2, TMEM150A, TMEM64, TRIM5, TTYH3, NME4, FAM90A23, SLC71A2, PAQR7, SLC12A4, C14orf119, EDEM2, SLC22A3, NPPB, PSMD5, FZD6, HTR2B, SND1,
HYAL2, FBXW8, EXT2, PLOD1, BTN2A2, SNAP23, TBC1D2B, NADK, PLXNA1, GXYLT2, SYNGR2, PPM1M, MAN2A1, OSTC, KCTD21, CSN3, SKIC2, SLC35C1, SLC35G1, PDIA3, STK38L, SLC26A1, WASHC5, SCRIB, RP11-611O2.3,
CNOT11, LYPD6B, ABCC10, HMGXB3, LAMA5, ZMPSTE24, P4HA1, SLC39A7, KIRREL1, PTGIS, BBC3, POLR1A, ABCC1, ZNF425, MDFI, TMED9, CNOT12, MICALL1, PARP12, GNS, B3GALT6, PSME4, HSPG2, TRIM11, CELSR1,
TMEM102, SUSD1, SDF4, MCU, LOXL1, SELENON, TP53I3, PLXNB2, RP11-438J1.1, NUTM2A, POGLUT1, RP11-691F15.1, ATP6V0E1, P4HA2, ZNF408, RHBDF2, SEMA3C, DAGLB, TRIM17, ZNF503, ZFAND3, CMBL, P4HB, RNF128, CMPK1,
SEC24A, LATS2, ELL3, RBM38, ASCC3, SEC13, CHPF2, TLCD1, PRKCD, TES, FDCSP, GNG5, NECAP2, BCL9L, SSR2, MAPKAPK3, XXYLT1, SURF4, PTGFRN, SLC38A12, UBE4B, PIEZO1, C5orf46, RAI14, ARAP1,
MGAT4B, PRORP, B4GALT7, TRIM32, ZNF217, MAN2B2, IPO4, HM13, METTL27, PRRC2A, TMEM140, BYSL, WNT9A, STT3A, ITGAV, ANKRD52, SERTAD3, ARHGAP1, NEK6, PIGG, NFKBIE, VANGL1, EIF4G1, RASSF3, LDLRAP1,
TNFAIP8, AC121251.1, KCTD14, TNFRSF10B, AC006987.5, EPHB4, LRRC42, AC136616.2, MOGS, PGAP6, FMNL2, RBMS1, RFLNB, FAM86C1P, DNAI3, XTBD1P3, CNPY2, PCNX3, RPE, TMEM52, HS1BP3, NCKAP5L, CYREN, TMEM179B, RTKN,
B3GNT2, PLEKHG3, SLC7A6, CCDC71, ZNF593, MAGT1, MED20, PCYT1A, COL11A1, SLC9A3, COL18A1, FAM53A, LRP5, SLC41A2, ERP44, CERS2, POFUT2, HYCC1, AC208162.1, AC225828.1, AC254847.1, SMAD3, TATDN2, CD276, EPS8L2,
SMPD2, KIF7, TPI1P2, CALR, BOK, MSRB1, WWC1, AGTRAP, NUTM2G, PABPC4L, CD164, SERPINH1, LRRC1, ULBP3, ELOVL1, L3MBTL3, DSG2, ALG6, CDV3, AC008810.1, AL135745.1, NECTIN2, LRRN1, KIF1C, CTNNAL1

Transcription factor: NFE2L3 (NFE2 like bZIP transcription factor 3)
